Organism: Homo sapiens
Source: DIANA-TarBase v9

Targets supported by HITS-CLIP (45):
- ASXL3 (ASXL transcriptional regulator 3)
- ATP2C1 (ATPase secretory pathway Ca2+ transporting 1)
- AZI2 (5-azacytidine induced 2)
- BIRC6 (baculoviral IAP repeat containing 6)
- CLASP2 (cytoplasmic linker associated protein 2)
- ENSG00000276418
- ENSG00000282034
- ESR2 (estrogen receptor 2)
- ETV3 (ETS variant transcription factor 3)
- FARP2 (FERM, ARH/RhoGEF and pleckstrin domain protein 2)
- FGD6 (FYVE, RhoGEF and PH domain containing 6)
- H1-3 (H1.3 linker histone, cluster member)
- HBP1 (HMG-box transcription factor 1)
- KDM3B (lysine demethylase 3B)
- LRRC7 (leucine rich repeat containing 7)
- MAP4 (microtubule associated protein 4)
- MAPRE2 (microtubule associated protein RP/EB family member 2)
- MBD2 (methyl-CpG binding domain protein 2)
- MEF2C (myocyte enhancer factor 2C)
- MRPS28 (mitochondrial ribosomal protein S28)
- MTPN (myotrophin)
- NAPEPLD (N-acyl phosphatidylethanolamine phospholipase D)
- NBEA (neurobeachin)
- NR4A3 (nuclear receptor subfamily 4 group A member 3)
- PAK3 (p21 (RAC1) activated kinase 3)
- PCDHGB1 (protocadherin gamma subfamily B, 1)
- PDE3B (phosphodiesterase 3B)
- PDIA3 (protein disulfide isomerase family A member 3)
- PEDS1-UBE2V1 (PEDS1-UBE2V1 readthrough)
- POMGNT1 (protein O-linked mannose N-acetylglucosaminyltransferase 1 (beta 1,2-))
- RPRD2 (regulation of nuclear pre-mRNA domain containing 2)
- SCFD2 (sec1 family domain containing 2)
- SCOC (short coiled-coil protein)
- SEZ6 (seizure related 6 homolog)
- SRCAP (Snf2 related CREBBP activator protein)
- SRGAP1 (SLIT-ROBO Rho GTPase activating protein 1)
- ST3GAL2 (ST3 beta-galactoside alpha-2,3-sialyltransferase 2)
- TMEM259 (transmembrane protein 259)
- TMEM35A (transmembrane protein 35A)
- UBE2V1 (ubiquitin conjugating enzyme E2 V1)
- UNC79 (unc-79 subunit of NALCN channel complex)
- WDFY3 (WD repeat and FYVE domain containing 3)
- ZBTB34 (zinc finger and BTB domain containing 34)
- ZDHHC18 (zDHHC palmitoyltransferase 18)
- ZFHX4 (zinc finger homeobox 4)

Targets supported by HITS-CLIP, PAR-CLIP (6):
- AFF4 (ALF transcription elongation factor 4)
- BTBD7 (BTB domain containing 7)
- DCP1A (decapping mRNA 1A)
- MAP1B (microtubule associated protein 1B)
- PUM2 (pumilio RNA binding family member 2)
- UBR4 (ubiquitin protein ligase E3 component n-recognin 4)

Targets supported by Luciferase Reporter Assay (2):
HNF4A, NTRK3

Targets supported by PAR-CLIP (422):
LUZP1 PLEC MT-CO1 PPM1G CDK19 SEC23IP NEMP1 VGLL3 MT-ND5 G3BP2 XPO7 TMEM59 ELAVL1 FN3KRP SLC16A9 MTMR10 B3GALT5 SEC24C SRRM2 HDAC7 PAN2 HDAC5 ITGAV MAT2A ASH1L
NIBAN2 AKAP13 SPINT2 ADARB1 ZC3H13 ZFHX3 ZNF12 FMNL3 CUX1 ERG28 PEX2 NOCT MYO10 FGFR2 CLTC ETFDH U2SURP SLF1 SSR3 TNRC6A SYVN1 EIF5A ZKSCAN2 HNRNPF ARHGAP35
MOB1B MLN RBPJ BRWD1 TLCD1 SKIL PTK7 KDM2A RAB12 SPAG4 KBTBD2 FAM184A FGF2 ARSB NOTCH2 ARMH3 TEX10 ZNF626 MARS1 UBXN1 APC BTG1 C17orf58 BRD2 NELFCD
DYRK1A SEMA4D LRATD2 STK10 CDKN1A MT-CYB ADGRG6 SAC3D1 C16orf90 FTL SP1 WDTC1 SET CIC ZFP36L1 MIB1 PEA15 SNX13 DDX5 SIGLEC10 KMT2A YAP1 ZNF835 ZNF714 VAMP2
NECTIN1 BLCAP ROBO1 FHL2 CLSTN1 PPP3R1 MAPRE1 NSMCE2 CNOT6 KMT2C SALL1 STRN4 KCNQ3 MT-ND1 ZNF367 GJA1 MEX3C PRR14L UTP6 PPM1A DENND3 EGLN3 CAP1 NACC1 KDM5A
CSNK2A2 FBXW11 PSMD14 LPL JADE3 ACTB HNRNPAB DPP9 KDM6A MRPL33 SYNJ2 APH1A SCYL2 WRNIP1 SMG1 B4GALT5 STAU2 ENSG00000285404 AGFG1 TLN2 CSNK1E ZBTB47 NEDD4L JMY SOX4
PPP6C FAM234B SP4 CABIN1 ATP5F1A PJA2 TRIO ZNF827 TAB3 TUBG1 LARP4 MT-ND4L SMCHD1 KLC2 CLDN11 BRD8 FZD5 ZNF146 DYRK2 CUX2 HSPH1 PCDHAC1 NEU3 MARCKS SDC1
DEGS1 SRF AMD1 EIF2S3 MYH10 PLXNA1 TRIM2 TMC4 SF3B3 MT-ND4 CSNK1A1 PCBP1 ADGRL2 ENAH SLC5A3 PTPN1 FLNA CTNND1 GLS DAZAP2 FASTKD5 ZFP36L2 ZNF770 ASNSD1 FOSL2
CTNNB1 FOXRED2 DSP TRIM71 PPP2R2C MAP4K5 GCN1 PRKAB2 SLC7A11 VCP RORA NCSTN GRWD1 ATXN7L3 TJP1 EIF4ENIF1 NLK PTPRZ1 MAP2K2 CNBP PLK2 MAVS PPP3CA SLC35E1 RAB11FIP5
AKAP11 CADPS2 COX7A2L PFN1 GSN KLF7 MOB1A SIN3B PLCG1 C6orf62 STARD9 PRDM2 DCP2 MSH6 MTRNR2L1 PIK3C2A EMILIN1 RIF1 FAF1 ZNF462 PAFAH1B1 USB1 PPP2CB PHB2 PPP2R5D
RUVBL2 ZNF106 CTNNA1 PEAK1 SBNO2 WNT5B LDAH NUFIP2 TKT MUS81 SPECC1L CCDC32 OTUD3 MED13 STX16 OXA1L IARS1 SRSF2 FEM1B UBE2G1 ZFR PRDX6 HNRNPU FAM124A ZBTB37
PANK1 SFPQ H4C2 SDHC RC3H2 RAB5B XPO4 GSTP1 GIN1 RARS1 FAM135A TASOR2 LARP1 NUCKS1 LIN28A CHN1 MED7 FBXO30 MIER2 NF2 MACROD1 RPS5 CDKN2AIP ZNF423 IGF2BP2
CHKB PRPF8 ATF7IP ZNF695 G3BP1 NECAP2 TSHZ3 DOCK9 PLAU DYNC1LI1 SAE1 CBL TNRC6B XRCC6 SFT2D2 PPP1R3B HIPK3 SLC16A1 VPS72 MGME1 NHLH2 POGK KANSL1 OSCP1 UBE2I
KIF5B TRPM7 TOP2B MAML2 LTA4H ZNF85 QSOX2 RBBP5 SEC61A1 KLHL9 BAX CAPN2 RNF170 SLC25A38 SNX5 BRD10 RNF41 RANBP2 MTRNR2L3 NOL4L BRMS1L MT-ND3 CELF1 VIM ZC3HAV1
MYCBP GRIN2D PAFAH1B3 FAM168B FBN1 MYNN NARS1 USP9X CKAP4 TBC1D17 AEN CENPF OSBPL8 IPO11 ESF1 ADGRD1 HSPA8 RBBP6 SUCO MTMR9 ANKRD10 RNF40 GNA12 SSX2IP LAPTM4B
SLC3A2 BAG6 NOP9 PPP2R2A COBL CNOT1 UBN1 SALL4 EIF4G2 KAT6A ARL6IP4 TM2D2 TM9SF3 HELLS GATAD2B RHOBTB1 FRS2 CLPTM1L TEAD1 PURB SAMD8 RBM27 ATP2A2 PRICKLE2 ACTN4
BCL7A GANAB SEMA6A TMX1 KIAA0232 LAMP2 QSER1 XBP1 ASF1A ALMS1 WDCP SPTBN2 CREBBP VPS11 MLXIP ITCH KPNB1 TNPO3 MTA3 ASCC3 FBXO28 ZBED6

microRNA: hsa-miR-765
